Set: BL7800 (ARHGEF6)
Species: Homo sapiens
Database: Harmonizome dataset NURSA Protein Complexes
Set type: protein complex
Association: protein-protein complex associations by identification of protein in complex recovered using IP-MS
Measurement: protein complex by immuno-precipitation followed by mass spectrometry

Genes (52):
- PHF3 (PHD finger protein 3)
- DDX21 (DExD-box helicase 21)
- LMNA (lamin A/C)
- EEF1G (eukaryotic translation elongation factor 1 gamma)
- TUBB (tubulin beta class I)
- AHNAK2 (AHNAK nucleoprotein 2)
- TUBB2A (tubulin beta 2A class IIa)
- ANXA2 (annexin A2)
- HSPA8 (heat shock protein family A (Hsp70) member 8)
- SSRP1 (structure specific recognition protein 1)
- TFE3 (transcription factor binding to IGHM enhancer 3)
- NUCLEOLIN (nucleolin multifunctional protein)
- RUVBL2 (RuvB like AAA ATPase 2)
- ACTG2 (actin gamma 2, smooth muscle)
- SPHKAP (SPHK1 interactor, AKAP domain containing)
- RPL3 (ribosomal protein L3)
- ARMC7 (armadillo repeat containing 7)
- FLNA (filamin A)
- RPL8 (ribosomal protein L8)
- HSPB1 (heat shock protein family B (small) member 1)
- NUMA1 (nuclear mitotic apparatus protein 1)
- RPL11 (ribosomal protein L11)
- SMARCE1 (SWI/SNF related BAF chromatin remodeling complex subunit E1)
- MRE11 (MRE11 double strand break repair nuclease)
- HNRNPU (heterogeneous nuclear ribonucleoprotein U)
- DCD (dermcidin)
- TTLL12 (tubulin tyrosine ligase like 12)
- HCFC1 (host cell factor C1)
- PCMT1 (protein-L-isoaspartate (D-aspartate) O-methyltransferase)
- SEC16A (SEC16 homolog A, endoplasmic reticulum export factor)
- HSPA5 (heat shock protein family A (Hsp70) member 5)
- RAD50 (RAD50 double strand break repair protein)
- MCF2L (MCF.2 cell line derived transforming sequence like)
- RPS3 (ribosomal protein S3)
- TOP2A (DNA topoisomerase II alpha)
- HSPA1B (heat shock protein family A (Hsp70) member 1B)
- HSPA2 (heat shock protein family A (Hsp70) member 2)
- TUBB6 (tubulin beta 6 class V)
- TUBA3E (tubulin alpha 3e)
- TUBA1C (tubulin alpha 1c)
- ACTG1 (actin gamma 1)
- RPS3A (ribosomal protein S3A)
- HSPA6 (heat shock protein family A (Hsp70) member 6)
- UBQLN1 (ubiquilin 1)
- RUVBL1 (RuvB like AAA ATPase 1)
- VIM (vimentin)
- ADA (adenosine deaminase)
- PRPF19 (pre-mRNA processing factor 19)
- TUBB4B (tubulin beta 4B class IVb)
- NES (nestin)
- SUPT16H (SPT16 homolog, facilitates chromatin remodeling subunit)
- XRCC6 (X-ray repair cross complementing 6)
